Organism: Mus musculus
Source: Gene Ontology annotations
Aspect: biological process
Evidence codes: IBA biological aspect of ancestor; IDA direct assay; IEA electronic annotation; ISO sequence orthology

Genes annotated directly (1):
- Plcz1 (phospholipase C, zeta 1): involved in, IDA PMID:18322275; IBA; ISO; IEA

GO term: positive regulation of cytosolic calcium ion concentration involved in egg activation
The process that increases the concentration of calcium ions in the cytosol after fertilization or the physiological activation of an egg.
Identifier: GO:0060470
Synonyms: elevation of cytosolic calcium ion concentration involved in egg activation
Parent terms: is a positive regulation of cytosolic calcium ion concentration; part of egg activation
